Organism: Xenopus laevis
Source: Gene Ontology annotations
Aspect: molecular function
Evidence codes: IMP mutant phenotype; ISS sequence or structural similarity

Genes annotated directly (1):
- qki.S (QKI, KH domain containing, RNA binding S homeolog): enables, IMP PMID:9303534

Genes annotated directly: enables, ISS (4):
- dhx9.L (DEAH-box helicase 9 L homeolog)
- jmjd6.L (jumonji domain containing 6 L homeolog)
- jmjd6.S (jumonji domain containing 6 S homeolog)
- lactb2.L (lactamase beta 2 L homeolog)

Further genes annotated to more specific terms (23):
ddx1.L, dis3l2.L, dis3l2.S, elavl1.L, elavl1.S, elavl2.L, fmr1.L, fmr1.S, fxr1.L, fxr1.S, pabpc1.L, pabpc1.S, pabpc1l.L, pabpc1l.S, pabpn1.L, pabpn1.S, pabpn1l.L, pabpn1l.S, patl1.L, patl2.L, rbm11.L, zc3h14.L, zc3h14.S

GO term: single-stranded RNA binding
Binding to single-stranded RNA.
Identifier: GO:0003727
Synonyms: ssRNA binding
Parent terms: is a RNA binding
Child terms with annotated genes: poly-pyrimidine tract binding (11); RNA strand annealing activity (4); poly-purine tract binding (15)
